adrenergic receptor signaling pathway
Bos taurus, Gene Ontology annotations

A G protein-coupled receptor signaling pathway initiated by a ligand binding to an adrenergic receptor on the surface of a target cell, and ending with the regulation of a downstream cellular process.

Identifier: GO:0071875
Synonyms: adrenergic receptor signalling pathway; adrenoceptor signaling pathway
Parent terms: is a G protein-coupled receptor signaling pathway
Child terms with annotated genes: adenylate cyclase-activating adrenergic receptor signaling pathway (14); adenylate cyclase-inhibiting adrenergic receptor signaling pathway (4); phospholipase C-activating adrenergic receptor signaling pathway (1)
Aspect: biological process
Evidence codes: IBA biological aspect of ancestor; IEA electronic annotation; ISS sequence or structural similarity

Genes annotated directly (2):
- ZDHHC21 (zinc finger DHHC-type palmitoyltransferase 21): involved in, ISS
- LMBRD2 (LMBR1 domain containing 2): involved in, IBA; IEA

Genes annotated directly: involved in, IEA (6):
ADRA2A ADRA2B ADRB2 DRD4 GPR88 KCNQ1

Further genes annotated to more specific terms (13):
CHRM3 ADRB1 ADRA2C ADRA1D ADRA1A ADRA1B DRD5 RAPGEF2 ADRB3 GRK2 GPR101 GNAS ADCY9
